Disease: female breast carcinoma
Species: Xenopus tropicalis
Database: Alliance of Genome Resources disease annotations
Description: A breast carcinoma that is manifested in the female breast.
Identifier: DOID:7843
Synonyms: carcinoma of female breast; mammary carcinoma of female breast
Parent terms: is a female breast cancer; is a breast carcinoma
Evidence codes: IEA electronic annotation

Associated genes (1):
- fgfr2 (fibroblast growth factor receptor 2): implicated via orthology, IEA based on FGFR2 (Hsa)
